Organism: Homo sapiens
Source: Gene Ontology annotations
Aspect: biological process
Evidence codes: IC inferred by curator; IEA electronic annotation; ISS sequence or structural similarity

Genes annotated directly (2):
- MTCH2: involved in, ISS; IEA
- PID1 (phosphotyrosine interaction domain containing 1): involved in, IC PMID:20165904

Further genes annotated to more specific terms (14):
- ADCK1 (aarF domain containing kinase 1)
- BNIP3 (BCL2 interacting protein 3)
- HUWE1 (HECT, UBA and WWE domain containing E3 ubiquitin protein ligase 1)
- MIEF1
- MISO1
- MSTO1
- MTFP1
- MUL1
- OMA1 (OMA1 zinc metallopeptidase)
- PLD6 (phospholipase D family member 6)
- PRKN (parkin RBR E3 ubiquitin protein ligase)
- TFRC (transferrin receptor)
- VAT1 (vesicle amine transport 1)
- YME1L1 (YME1 like 1 ATPase)

GO term: regulation of mitochondrial fusion
Any process that modulates the frequency, rate or extent of merging of two or more mitochondria within a cell to form a single compartment.
Identifier: GO:0010635
Parent terms: is a regulation of mitochondrion organization; is a regulation of anatomical structure morphogenesis
Regulates: regulates mitochondrial fusion
Child terms with annotated genes: positive regulation of mitochondrial fusion (5); negative regulation of mitochondrial fusion (10)
